ZNF567 (zinc finger protein 567)
Homo sapiens, ChEA3 tissue library, brain

Content: genes co-expressed with the factor in samples of this tissue

Co-expressed genes (300):
CD200R1L, MYO1A, TRIM59, OSBPL11, OR6W1P, RP11-486M3.3, FAM47E, TMEM184C, TYW5, RSPRY1, RP11-146F11.4, EIF4E, TAF5, OR6F1, CTB-147N14.7, SUPT16H, PDCD4, CENPK, RP11-15B24.5, AMD1P4, TOR1AIP2, TMEM138, EFCAB3, MMP8, OR2S2,
SAR1A, RDH16, SKIDA1, FAM238B, GABPB2, MMS22L, HMGB2, CKS2, TAF8, BARD1, ELOCP19, MTF2, ANP32E, RP4-635E18.9, PTGR2, RP11-153M7.3, TMEM41B, BUB1, ASCL4, CBR4, EXOSC8, PCLAF, IKZF3, RP11-163O19.11, MRPL53P1,
HCAR1, TMEM236, CENPIP1, ANKRD10, TASL, STRN3, PRKAA2, MRPL42, SRSF3, OR7D2, MCOLN3, CNOT9, ATP6V0A2, LDHAL6CP, RP11-686D22.10, NUSAP1, PATE4, FANCD2, TNFRSF9, ZNF556, AGGF1P8, MIER1, TRA2A, ZNF812P, RP11-307A17.2,
WTAP, LCLAT1, NCMAP, RNF223, MTPAP, H2AZ1, H4C15, RP11-526A4.1, ZNF286A, ANKLE1, SRSF10, NUP107, PHIP, KIF14, PTPN7, CABP4, STK3, CBX5, SEC14L6, STXBP4, RPS4XP5, GPR65, CHP1, TP53BP1, TMEM209,
ZC3H12D, SH2D3A, TASP1, GUSBP3, EYA3, FABP2, MORF4L1, CEACAM8, MGAT4EP, SRSF6, ZNF430, PSMB6, ZNF43, SALL4, AC111200.2, C1orf167, KIF23, THRAP3, HELLS, RP11-386I23.1, ARID2, MAPK1IP1L, DLEU1, MED21, POLG2,
CASP2, ELOVL6, PSMA4, TLK1, CENPL, CLNS1A, ANGPTL1, C2orf68, NXNL2, CCDC150, CAPZA1, NUDT19, UGT2B15, TMEM33, SIGLEC10, RP5-1000K24.2, CASP14, ARRDC3, LRIG2, ZNF813, ING3, NANOG, NIBAN3, RP11-77H9.1, SPN,
NEK2, ASB3, LCOR, BIRC5, CA5A, MPHOSPH9, LSM12, NOP58, ATP6V0D2, DYNAP, SAMD7, PPIL3, ACSM2A, SMC2, RP11-809N8.6, OCLN, CTD-2554C21.2, SACK1F, WNK3, KCNK6, KPNA6, RP11-229P13.2, PAEP, GSDMA, KRT8P39,
RBBP5, SLX4IP, TOGARAM2, RP3-461P17.6, LDHB, SHISAL2A, CDH17, CTCFL, UGT2A1, ADH4, TCF23, BLM, ZNF134, CCL16, OLA1P3, CCND2, PSMA2, INSL6, IL12RB1, HMGN2, AC008072.1, ZNF207, DCLRE1C, CSNK1A1, TATDN1,
RP11-572P18.1, PAN3, GINS4, RANBP17, CLEC17A, C1orf56, TSLIG1, MED6, ORC6, TOB1, NPM1, PRPF40A, H3-3B, HSD17B2, ZNF662, PTBP2, LINC02898, IAH1, RBMX, ZNF788P, LARP7, CSTF1, RP11-738O11.13, NCAPG, WEE1,
SS18L2, PARP15, ZSCAN22, XKR5, KIR3DX1, MIR1915HG, LHFPL5, TMSB15A, ASB18, NPAP1, SNRPGP10, MDM4, GALR1, MDS2, USP44, SRP9, RP11-153I24.5, GOLGA6L10, EIF3M, ZNF280B, EYS, FANCL, ZNG1A, FAM76A, MBIP,
F2RL3, PTTG1, TRAPPC2, ZNF665, TMPRSS4, CEP135, GPR82, SRGAP2C, PDE6A, RP11-484L7.2, AC073065.3, DELEC1, MRPS10, TMEM154, SLC22A25, MIDEAS, HTN1, KCNE1, SLC25A45, USHBP1, NASP, ZNF284, ATAD5, MCM3, GUSBP2,
ZNF716, ALPK1, SRGAP2B, TECRL, ATP8B3, CD300LG, RPL21, CDV3, G2E3, HAT1, MELK, ACSM2B, THUMPD1, SBNO1, SPATA6L, CARD8, SLFN12L, RRM1, AASS, ZNF570, NUBPL, MRPL13, PRIM1, PARD6B, ZBTB8B
